# nephropathic cystinosis

Organism: Homo sapiens
Source: GenCC gene-disease validity submissions

Genes (1):
- CTNS (cystinosin, lysosomal cystine transporter): definitive (autosomal recessive, Ambry Genetics); strong (autosomal recessive, Genomics England PanelApp); definitive (autosomal recessive, G2P) PMID:9537412 PMID:9792862

Identifier: MONDO:0100151
